rno-miR-3550
Rattus norvegicus, miRDB v6.0

Method: targets predicted by MirTarget, scored from 50 to 100; a score above 80 is most likely real

Predicted targets, score 80 to 90 (1):
Tmed7
